Organism: Saccharomyces cerevisiae
Source: YeastEnrichr library PPI Hubs BioGRID 2018
Set type: interaction partners of the named gene

Genes (67):
BBC1, BEM1, BFR2, BOI1, BUD14, BZZ1, CBF5, CCR4, CDC25, CKA1, CRM1, DHH1, DIP2, ENP2, FHL1, HEK2, HSE1, IFH1, KRE33, LSB3, MMS22, MPT5, MRD1, MRT4, NAB2,
NAN1, NBP2, NOC4, NOP1, NOP9, PEX13, PIN3, PWP2, RAT1, RCL1, RDN18-1, RDN18-2, RDN37-1, RDN37-2, RPL4A, RPL4B, RRP5, RRP9, RVS167, SBP1, SHO1, SLA1, SNR10, SNR17A, SNR17B,
SNR30, SNR5, SPB4, SSB1, TEF1, UBP10, UTP10, UTP13, UTP21, UTP22, UTP23, UTP4, UTP7, UTP8, UTP9, VAM6, YEF3

Gene list: RRP7
